Organism: Macaca mulatta
Source: Gene Ontology annotations
Aspect: molecular function
Evidence codes: IBA biological aspect of ancestor; IEA electronic annotation

Genes annotated directly (2):
- UBA1: enables, IEA; IBA
- UBA6: enables, IEA; IBA

GO term: ubiquitin activating enzyme activity
Catalysis of the reaction: E1 + ubiquitin + ATP--> E1-ubiquitin + AMP + PPi, where the E1-ubiquitin linkage is a thioester bond between the C-terminal glycine of Ub and a sulfhydryl side group of an E1 cysteine residue. This is the first step in a cascade of reactions in which ubiquitin is ultimately added to a protein substrate.
Identifier: GO:0004839
Parent terms: is a ubiquitin-like modifier activating enzyme activity
